# Amnesia

Organism: Homo sapiens
Source: Harmonizome dataset DisGeNET Gene-Phenotype Associations
Set type: phenotype
Association: gene-phenotype associations curated from genetic association studies
Measurement: genetic association by data aggregation from genome-wide association and other genetic association studies

Genes (17):
- PDYN (prodynorphin)
- CSF2 (colony stimulating factor 2)
- IL2 (interleukin 2)
- IL1A (interleukin 1 alpha)
- GNAI1 (G protein subunit alpha i1)
- SIGMAR1 (sigma receptor chaperone 1)
- GRP (gastrin releasing peptide)
- PREP (prolyl endopeptidase)
- APP (amyloid beta precursor protein)
- IL6 (interleukin 6)
- AVP (arginine vasopressin)
- GNAI3 (G protein subunit alpha i3)
- POMC (proopiomelanocortin)
- TAC1 (tachykinin precursor 1)
- TRH (thyrotropin releasing hormone)
- HRH3 (histamine receptor H3)
- NGF (nerve growth factor)

Link: https://www.disgenet.org/browser/0/1/0/C0750907
